# FOXO6 (forkhead box O6)

Organism: Homo sapiens
Source: ChEA3, Enrichr query co-occurrence library
Content: the 300 genes that most often appear with the factor in gene lists submitted for enrichment analysis

Co-occurring genes (298):
CACNA1A, PTP4A3, FOS, EGR1, BHLHE40, HOOK2, PXDN, SMIM29, NCOA3, BCL11B, SERPINB8, GSE1, HHAT, CHD6, DDIT4, CELSR1, NFIX, BCL6, FZD9, INHBB, HOOK1, NPPC, LPAR1, ANK1, ID2,
DUSP4, BCL11A, CDKN1A, TINAGL1, KIT, CDKN1C, CAMK2B, EGR3, IGFBP5, MRTFA, JUN, NAV2, CEBPA, MAFB, PLPPR3, NOL3, INSM1, FGFR3, NDRG1, CASZ1, ADGRB2, LHX2, PTPRU, NR2F2, RTN4RL1,
NPTX2, ATF3, PCDH1, NRN1, JUNB, POU3F1, LINGO1, CORO2B, GADD45G, NR4A2, EGR2, DUSP6, ZBTB7C, NFIB, NCAM1, EPHA4, NR4A3, CXCR4, MN1, ZBTB16, LRIG1, NUAK1, ETV5, LRRN2, FSCN1,
AURKB, SOX4, PMEPA1, HIVEP3, DUSP12, CHEK2, SOX9, KLF4, SORCS2, NR4A1, KIF26B, MLF2, BHLHE41, WNT7B, RAP1GAP2, ITM2C, PREX1, SATB1, BTG2, CUX2, CYP26B1, MGLL, DDR2, BDNF, ADM,
SRCIN1, NPTX1, BACH2, FGFR2, GDF15, MAPT, CPNE5, HEY1, RAP1GAP, SGK1, NGFR, IRS2, IGFBP3, CLU, GATD3, CBFA2T3, EPHB1, OLFM1, PIGU, GLI2, RUNX1T1, EFNB2, UNC5B, PPP1R1B, GADD45B,
NELL2, MEIS2, NCOR2, ADORA1, FGFR1, ESRRG, TSPAN18, AUTS2, TNS1, TUBB3, PDGFB, LGALS12, ASS1, UNC5A, CACNA1H, DUSP5, CXXC5, CRIP2, FZD7, ID3, CADPS2, PPL, COL5A1, FOXO1, ATP1A3,
DPYSL2, MYCN, TENM4, KIF26A, NEURL1B, CHST8, TXNIP, PTN, ZFHX3, CCDC88C, CDK5R2, VSIG2, NFIA, FOXO3, EGLN3, TSHZ3, CACNA2D3, SYT7, LIMCH1, IRX3, EPAS1, MATN2, EFNA5, IER5, RTN4R,
CCN1, DLEC1, RORA, PIK3R1, TCF7L2, ID1, SMPD3, KCNH2, TGFB2, CREB3L1, FHOD3, MYO5B, LFNG, MAN1C1, FOSL2, S100G, LRCH4, GC, KCNH4, NRXN2, KIF21B, PROX1, SYT13, CCND1, SORL1,
FOXC1, EPHB3, RARA, THBS1, PRDM16, CAMK2N1, ATOH8, CADM1, ANKRD33B, TGFBR3, CRMP1, SHANK2, WNT4, EPHB2, LHFPL3, ANK3, IGFBP2, PGBD5, CD82, TOX, VGF, LTBP4, SYNPO, RHBDL3, NR2F1,
CDH4, FAT4, ARL4D, ID4, PLXNA4, IGFBP4, NECTIN1, PLXNA2, GRIK3, DHX8, MICAL2, RHOB, CTDSP2, SGK3, MTSS1, CYP1B1, NFATC2, PRKCSH, LMO1, SMAD3, KCNB1, CDH13, MGAT5B, COL1A1, SPOCK1,
SMAD7, MFAP4, HSPB1, KIRREL3, DLL1, RGS2, MELTF, FOSB, PDPK1, DHRS3, RHOU, SEMA3F, CDON, CACNA1G, KLHL29, WNK2, KLF5, VEGFA, WNT9A, MDGA1, ENO2, MT2A, FOXA1, PGF, FHL2,
SPNS2, FBXO32, ACKR3, PLXND1, PDE2A, MCF2L, CELF5, ADCY1, FANCA, RASD2, PRICKLE1, NEURL1, RXRA, EFNA2, GATA3, PPP2R2C, GNAO1, KBTBD11, ETS1, MEIS1, SOX11, PCDH8, FLRT1
